Organism: Homo sapiens
Source: ChEA3 tissue library, upper GI
Content: genes co-expressed with the factor in samples of this tissue

Co-expressed genes (300):
RIC8B, FADS3, RP11-93O17.2, GPM6A, SYT14, PPARA, SHOX, SLC2A4, SLC3A1, MYOG, AC006509.7, PCDHB1, ZNF268, PLEKHA3, TRIM41, RP11-179A10.2, ARID3A, TTC39C, OSBPL6, SCIN, ME2, TPH1, MIA2, PRCP, NR6A1,
WIPF3, PCDHGA10, SLC13A5, MIXL1, NTNG1, RP5-994D16.11, GCNT4, NABP1, PPM1N, SLC30A7, SRGAP1, PLD5, PRRG3, PCNX2, DCD, ADAM17, LCMT2, SLC60A2P1, OR9Q1, GTF2IP13, RP11-484L7.1, RP11-617J18.1, BICC1, GRIN2A, RP11-290O12.1,
SDC3, SCYL3, TRABD2A, CDIN1, RP11-229P13.2, ARHGEF26, CACNA1A, USP8, SPATA17, ZNF397, SPATA4, ZNF70, TMEM106B, RP11-154D6.2, HMGN1P14, PLCE1, AVL9, EYA1, TTC19, MSR1, ZBTB20, ATAD3C, RIT1, PTEN, CTD-2299E8.1,
WDR43, RDH11, CCNI2, SULT1A1, SIX3, SLX4IP, RP11-354K4.1, USF1, ZNF280B, KLLN, ZNF414, PLA2G4C, RP11-628J14.1, SINHCAFP3, APOOL, GIGYF1, GMFB, RP11-325O24.5, HS3ST1, ZNF426, RP5-928E24.4, ZNHIT1, SENP5, SLITRK2, HTATSF1P1,
HEPACAM, AC000367.1, BAP1, RPSAP48, GBP1P1, RP11-38O23.4, RP11-694O4.1, MMAB, LRTM1, COX7B, KLHL34, L2HGDH, MIMS1, CADPS, CRB1, GABBR2, CARD8, CTD-2062F14.2, GSTM3, UBE2W, ANKRD1, UGT2B11, NPM1P40, PARD6B, SENP7,
IREB2, SRSF6, MACC1, FGF8, NOG, PGBD4, NKX3-1, RP11-217O12.1, RIC3, GDPGP1, RP11-24B13.2, ESRRB, RP13-93L13.2, AC008810.1, AL135745.1, KAT7, RNASEH2B, ZNF7, UBXN6, ADH6, CPEB1, MAFF, SOCS2, FAM107A, NMD3,
LMOD3, RPS3AP46, TFDP2, BMPR1B, FOXP1, BTN3A2, GJD2, ZNF83, RBM22P2, HS3ST3B1, TMTC3, CHST12, BROX, YIPF4, KCNJ3, TTC39B, TULP4, TNRC6B, RP11-480O10.2, CDH6, ZNF688, B3GAT2, ZNF100, EEF1A1P31, CHMP3,
MTO1, RP3-455H14.1, FBXL18, RP11-334E6.2, CAMK2B, FGF12, MIX23, BTBD7P1, DPP6, RPGRIP1, BZW1, NEUROD2, TIMM50, PIAS2, PLA2R1, APOBEC3D, MAEA, AC109486.1, SRGAP2B, UBE2D4, DPPA4, MTHFD2P1, SCAND2P, ZNF557, ITGAX,
EMX2, FAM124A, CNNM2, TNFRSF13C, TRBVB, HNRNPA1P54, PDK1, SLITRK4, ZSWIM1, MAST4, KANK1, ZNF302, CNTLN, PCDHA5, HSPA4, ATP5F1A, RP11-22C8.1, LYPD4, ASB8, RP11-536C10.14, SPG7, PAX5, LMO3, SLC24A2, LRRC69,
RP11-358L22.2, EIF3KP3, RP11-113I24.1, CPB1, FBXO33, GPR35, CA14, MLLT3, PSMB9, RAD54L2, REX1BD, PDGFA, SEZ6, NCALD, KIAA1210, SLC25A48, IRF2BPL, RGS16, NDUFS5P5, HMGB1P32, LLNLF-187D8.1, EFR3B, USP28, NAALADL2, BTBD9,
CHST5, KPNB1, RNF152, RPS14P4, PA2G4P1, ZNF121, GPR85, SOX11, BCDIN3D, PAN3, CNKSR2, OR4C50P, GTF2H5, IL5RA, TMEM144, SHH, MTND1P23, RPS26P8, MRPS23, RP13-643D4.1, EIF3LP3, MARCHF6, SNRPBP1, HSPE1P16, PRRT2,
RP1-34L19.1, ORC6, RP11-677O4.4, RAD51C, DCUN1D3, RPSAP67, SAG, AC004386.4, ERBB3, RILPL1, PTGIR, RNF6P1, RAPGEF4, OR2AH1P, DPPA3P2, RGS12, AF111168.1, SFI1, LYRM1, EML6, H4C15, CYP4F9P, C10orf67, USP27X, MRPL40P1

Transcription factor: ZNF26 (zinc finger protein 26)
